microRNA set: Cajal body
Species: Homo sapiens
Database: miEAA, miRPathDB GO Cellular component mature

microRNAs (3):
hsa-miR-769-3p hsa-miR-16-5p hsa-miR-222-3p
